Organism: Drosophila melanogaster
Source: Gene Ontology annotations
Aspect: cellular component
Evidence codes: IDA direct assay; IEA electronic annotation

Genes annotated directly (1):
- CG32066 (uncharacterized protein): is active in, IDA PMID:39453414

Genes annotated directly: located in, IEA (5):
PpN58A PpD6 PpD5 Pp1-Y2 Pp1-Y1

GO term: pseudopodium
A temporary protrusion or retractile process of a cell, associated with flowing movements of the protoplasm, and serving for locomotion and feeding.
Identifier: GO:0031143
Synonyms: pseudopod; pseudopodial protrusion
Parent terms: is a plasma membrane bounded cell projection
